Organism: Homo sapiens
Source: Harmonizome dataset HMDB Metabolites of Enzymes
Set type: metabolite
Association: protein-metabolite associations by manual literature curation
Measurement: association by literature curation

Genes (80):
- ATP11C (ATPase phospholipid transporting 11C (ATP11C blood group))
- INPPL1 (inositol polyphosphate phosphatase like 1)
- PIGF (phosphatidylinositol glycan anchor biosynthesis class F)
- ATP11B (ATPase phospholipid transporting 11B (putative))
- PLCH1 (phospholipase C eta 1)
- PLCG1 (phospholipase C gamma 1)
- PIGA (phosphatidylinositol glycan anchor biosynthesis class A)
- PIK3C3 (phosphatidylinositol 3-kinase catalytic subunit type 3)
- PIGQ (phosphatidylinositol glycan anchor biosynthesis class Q)
- PLSCR5 (phospholipid scramblase family member 5)
- PIGL (phosphatidylinositol glycan anchor biosynthesis class L)
- ATP11A (ATPase phospholipid transporting 11A)
- PIGG (phosphatidylinositol glycan anchor biosynthesis class G (EMM blood group))
- PIGY (phosphatidylinositol glycan anchor biosynthesis class Y)
- ASAP1 (ArfGAP with SH3 domain, ankyrin repeat and PH domain 1)
- PIGX (phosphatidylinositol glycan anchor biosynthesis class X)
- ATP9A (ATPase phospholipid transporting 9A)
- PIGB (phosphatidylinositol glycan anchor biosynthesis class B)
- ATP10D (ATPase phospholipid transporting 10D (putative))
- PIK3CB (phosphatidylinositol-4,5-bisphosphate 3-kinase catalytic subunit beta)
- PIGS (phosphatidylinositol glycan anchor biosynthesis class S)
- PIK3CD (phosphatidylinositol-4,5-bisphosphate 3-kinase catalytic subunit delta)
- PLCXD2 (phosphatidylinositol specific phospholipase C X domain containing 2)
- PLCE1 (phospholipase C epsilon 1)
- INPP5D (inositol polyphosphate-5-phosphatase D)
- PLEKHA8 (pleckstrin homology domain containing A8)
- PIP4P2 (phosphatidylinositol-4,5-bisphosphate 4-phosphatase 2)
- PIGH (phosphatidylinositol glycan anchor biosynthesis class H)
- PIGN (phosphatidylinositol glycan anchor biosynthesis class N)
- PTDSS2 (phosphatidylserine synthase 2)
- PLCH2 (phospholipase C eta 2)
- PITPNM3 (PITPNM family member 3)
- PLCXD1 (phosphatidylinositol specific phospholipase C X domain containing 1)
- ATP10B (ATPase phospholipid transporting 10B (putative))
- PITPNB (phosphatidylinositol transfer protein beta)
- PLCG2 (phospholipase C gamma 2)
- PLCZ1 (phospholipase C zeta 1)
- TPTE2 (transmembrane phosphoinositide 3-phosphatase and tensin homolog 2)
- PIGC (phosphatidylinositol glycan anchor biosynthesis class C)
- ATP8B2 (ATPase phospholipid transporting 8B2)
- PLCD4 (phospholipase C delta 4)
- PIGU (phosphatidylinositol glycan anchor biosynthesis class U)
- PLCXD3 (phosphatidylinositol specific phospholipase C X domain containing 3)
- ACAP1 (ArfGAP with coiled-coil, ankyrin repeat and PH domains 1)
- PLSCR4 (phospholipid scramblase 4)
- ATP8B3 (ATPase phospholipid transporting 8B3)
- PTEN (phosphatase and tensin homolog)
- PLSCR2 (phospholipid scramblase 2)
- PIGV (phosphatidylinositol glycan anchor biosynthesis class V)
- PITPNC1 (phosphatidylinositol transfer protein cytoplasmic 1)
- PIK3CG (phosphatidylinositol-4,5-bisphosphate 3-kinase catalytic subunit gamma)
- PITPNM1 (phosphatidylinositol transfer protein membrane associated 1)
- PLSCR1 (phospholipid scramblase 1)
- PLCB4 (phospholipase C beta 4)
- PLA1A (phospholipase A1 member A)
- PTDSS1 (phosphatidylserine synthase 1)
- ATP8A1 (ATPase phospholipid transporting 8A1)
- ATP10A (ATPase phospholipid transporting 10A (putative))
- PIGZ (phosphatidylinositol glycan anchor biosynthesis class Z (Gwada blood group))
- PIGW (phosphatidylinositol glycan anchor biosynthesis class W)
- CAVIN2 (caveolae associated protein 2)
- PLCB1 (phospholipase C beta 1)
- PLCD3 (phospholipase C delta 3)
- PREX1 (phosphatidylinositol-3,4,5-trisphosphate dependent Rac exchange factor 1)
- PLTP (phospholipid transfer protein)
- PIP4P1 (phosphatidylinositol-4,5-bisphosphate 4-phosphatase 1)
- ATP8B1 (ATPase phospholipid transporting 8B1)
- PITPNA (phosphatidylinositol transfer protein alpha)
- ATP8A2 (ATPase phospholipid transporting 8A2)
- PISD (phosphatidylserine decarboxylase)
- PLCB3 (phospholipase C beta 3)
- PLSCR3 (phospholipid scramblase 3)
- PIK3CA (phosphatidylinositol-4,5-bisphosphate 3-kinase catalytic subunit alpha)
- PIGT (phosphatidylinositol glycan anchor biosynthesis class T)
- PIGO (phosphatidylinositol glycan anchor biosynthesis class O)
- PITPNM2 (phosphatidylinositol transfer protein membrane associated 2)
- PIGM (phosphatidylinositol glycan anchor biosynthesis class M)
- PLCD1 (phospholipase C delta 1)
- ATP8B4 (ATPase phospholipid transporting 8B4 (putative))
- PLCB2 (phospholipase C beta 2)

Gene set: PIP2(20:4(5Z,8Z,11Z,14Z)/18:1(9Z))
Link: http://www.hmdb.ca/metabolites/HMDB10135
